Organism: Homo sapiens
Source: DSigDB
Evidence: ChEMBL activity

Targets (4):
- CYP1A2 (cytochrome P450 family 1 subfamily A member 2): AC50 31622.8 nM
- CYP2C9 (cytochrome P450 family 2 subfamily C member 9): AC50 12589.2 nM; Potency 12589.3 nM
- EHMT2 (euchromatic histone lysine methyltransferase 2): Potency 10621.3 nM
- THPO (thrombopoietin): Potency 6309.6 nM

Compound: spermidine
